Organism: Homo sapiens
Source: miEAA, miRPathDB GO Biological process mature

microRNAs (1):
hsa-miR-33a-5p

microRNA set: endoplasmic reticulum tubular network formation
